Myotis simus: curated Gene Ontology annotations
Source: UniProt-GOA
Evidence codes: ISS sequence or structural similarity

mitochondrial inner membrane (cellular component, GO:0005743)
- MT-ND2 (NADH-ubiquinone oxidoreductase chain 2): located in, ISS

mitochondrial electron transport, NADH to ubiquinone (biological process, GO:0006120)
- MT-ND2: involved in, ISS

mitochondrial respiratory chain complex I assembly (biological process, GO:0032981)
- MT-ND2: involved in, ISS

NADH dehydrogenase (ubiquinone) activity (molecular function, GO:0008137)
- MT-ND2: enables, ISS
